GO term: GTP metabolic process
Species: Gallus gallus
Database: Gene Ontology annotations
Description: The chemical reactions and pathways involving GTP, guanosine triphosphate.
Identifier: GO:0046039
Synonyms: GTP metabolism
Parent terms: is a nucleoside triphosphate metabolic process; is a purine ribonucleotide metabolic process; is a purine ribonucleoside triphosphate metabolic process
Child terms with annotated genes: GTP biosynthetic process (8)
Aspect: biological process
Evidence codes: IEA electronic annotation; ISS sequence or structural similarity

Genes annotated directly (2):
- OPA1 (OPA1, mitochondrial dynamin like GTPase): involved in, IEA; ISS
- RAN (RAN, member RAS oncogene family): involved in, ISS; IEA

Genes annotated directly: involved in, IEA (10):
- AK3 (adenylate kinase 3)
- AK4 (adenylate kinase 4)
- AMPD2 (adenosine monophosphate deaminase 2)
- EFL1 (elongation factor like GTPase 1)
- ENTPD7 (ectonucleoside triphosphate diphosphohydrolase 7)
- GNAI3 (G protein subunit alpha i3)
- LRRK2 (leucine rich repeat kinase 2)
- MFN1 (mitofusin 1)
- RAB23 (RAB23, member RAS oncogene family)
- RHOQ (ras homolog family member Q)

Further genes annotated to more specific terms (8):
- NME8 (NME/NM23 family member 8)
- NME3 (NME/NM23 nucleoside diphosphate kinase 3)
- NME5 (NME/NM23 family member 5)
- NME6 (NME/NM23 nucleoside diphosphate kinase 6)
- IMPDH2 (inosine monophosphate dehydrogenase 2)
- NME1 (NME/NM23 nucleoside diphosphate kinase 1)
- NME2 (NME/NM23 nucleoside diphosphate kinase 2)
- NME7 (NME/NM23 family member 7)
